Organism: Homo sapiens
Source: ChEA3 tissue library, heart
Content: genes co-expressed with the factor in samples of this tissue

Co-expressed genes (299):
TAFA4 NPFFR2 RSPO3 RXRG KLHL14 RIMBP2 VWDE KIAA0319 PSAPL1 COL22A1 GPX5 SORCS3 LYZL4 BMP2 RP11-428P16.2 STX16-NPEPL1 USH1G EMC10 AC024937.6 VCAM1 ESPNP DOK4 ADGRG7 UQCRBP1 GFY
SC5D EPHA8 PDK1 REM2 CPS1 RPL7P61 DNAI1 RTN4RL1 CGB7 DCST2 SORCS1 KCNN1 TLE6 CNTN5 RALYL FUT5 DACT1 RP5-981L23.2 ODAM COL11A2 ATP1A1 OTOGL TGFB2 CASP9 CACNG6
HPSE2 ADCY8 MEIS2 MYH6 WNT2 ATP6V1G2 REEP6 HK2 ATP1B2 TSPAN15 PAQR6 SERTM2 GRIA4 LHFPL1 DMRTC1 RSPH14 EPHB3 GDF1 WFIKKN1 UNC79 LL0XNC01-131B10.2 WDR86 UBE2L6 KCNIP4 SEPTIN12
PPFIA2 CNPY1 BEX2 PTH1R TMEM121B TSC22D1 PTH2 CNNM1 LBH SHD SRCIN1 SLIT1 RP11-554D14.2 HS6ST2 GBP7 DUSP8P1 OR2H2 ALK NTF4 ARHGEF4 C1QTNF4 FBN2 PRKCH NKX2-6 RP11-76H14.2
IL17D NKPD1 BEX4 RAD21L1 CTB-60B18.22 HK2P1 DKKL1 ID4 RP11-766H1.1 MAGEF1 CCDC60 RPL31P49 MAN1C1 SIRAL2 RHOBTB3 PDK3 CACNA1D DHRS13 COL4A5 IRX2-DT ADRA2B ASTN1 COL2A1 ERC2 BNIP3P1
PRRT4 TBX2 PLPPR3 PNMA3 TEKT2 ARTN SMTNL2 RPS27P25 LRRC63 BNIP3 STRCP1 STK26 CTD-2213F21.1 STRC BEX3 RP11-254G11.1 LRRN4 RPS4XP22 SGPP2 CELF5 ZSCAN1 CLCNKA TEKT5 BTAF1 PRRT1
SMAD9 JPH3 KCNC3 PI4KAP1 GOLGA6A PRR36 GJA3 PRDM12 KCNQ5 PGAM1P10 ARHGAP42 TPI1 AC009302.2 LRRN3 PHF6 PNMA8A RGS14 JAKMIP2 ARK2C DGKI RPL5P26 NFYB GOLGA6D STPG3 TNNI1
PPFIA4 MMP15 ART5 BMP7 AKAP8L ZFP36L1 AC008132.14 PBX4 ENTREP1 BAMBI PCSK4 KISS1R RP1-161N10.1 ACP6 IRX1 RP1-278E11.3 NPM1P47 TMEM221 OR7E11P RIMS3 CACHD1 RRP7BP GGA2 DRD3 IGSF3
PEG10 HAPLN4 ELAVL2 IRX2 ALX1 FGF8 PTPRD GATA5 HCN4 ZBBX WSB1 ANP32AP1 ICAM4 RP1-128O3.6 LPCAT4 ACTN3 PCDHA2 RP11-120I21.3 TBX21 CRHR1 GAPDHP21 PCDHAC1 EFL1 TGIF2 AHCYL2
AC024937.4 TARDBPP2 UNC5CL PCDHB8 EXTL3 RHOXF1 RP11-137J7.3 RARRES2P1 AZU1 MAGED2 ABHD14A-ACY1 IL25 PGK1 ACP3 MCRIP2P1 RP11-326C3.4 ADAM28 AMH DOC2GP NLGN3 C19orf67 MASP1 RPL9P28 ZMYM3 OVGP1
CLCNKB C16orf96 MNMIP1 SCMH1 ALOX12B POFUT4 RP11-697E2.12 PRPH2 CFAP96 ANKRD16 PCDHA8 TSPAN2 ATP5F1AP8 SMIM45 SNX32 PASD1 TRPC3 CERS1 HESX1 C9orf50 LTBP1 GABBR1 AC108059.1 PFKP PITX3
CREM TTC23L SLC30A3 LDHAP5 NKX2-5 PGAM1 MDK SPINK4 MAT1A ZKSCAN8P1 ERHP1 LRFN1 GREM2 TMEM120B RP11-216L13.17 AC026954.6 IFT140 BAZ2A EMID1 OBSL1 RPSAP44 NAP1L1P1 SCN11A WDR45BP1

Transcription factor: UNCX (UNC homeobox)
